# GW275944X

Organism: Homo sapiens
Source: Probes & Drugs

Targets (7):
- CDK1 (cyclin dependent kinase 1): biochemical pActivity 6.48
- TTN (titin): inhibitor; biochemical pActivity 6.07
- TTK (TTK protein kinase): inhibitor; biochemical pActivity 5.64
- CDK2 (cyclin dependent kinase 2): biochemical pActivity 7.34
- RIPK3 (receptor interacting serine/threonine kinase 3): inhibitor; biochemical pActivity 5.77
- FLT3 (fms related receptor tyrosine kinase 3): inhibitor; biochemical pActivity 6.09
- STK26 (serine/threonine kinase 26): inhibitor; biochemical pActivity 5.82
